# ZNF560 (zinc finger protein 560)

Organism: Homo sapiens
Source: ChEA3 tissue library, ovary
Content: genes co-expressed with the factor in samples of this tissue

Co-expressed genes (300):
KLRF1, ZNF728, FLT3, TTN, VWA3B, DEUP1, OR10H3, ACVR1C, TRDN, OC90, TRAV13-2, ANKRD26P1, LGALS14, CCDC144CP, DCC, LRRC7, CASQ1, MCOLN2, TRIM51FP, CATSPERT, XIRP2, IGKV2-10, OR5A1, DGKG, TTC6,
OR52L2P, CLCA4, OR5T1, ZFP3, ZNF804B, NDST4, GPR149, LRP2, PIWIL3, GAGE12H, ODAM, SLITRK2, TCHHL1, NXPE2, OR51B5, ZNF732, ZNF717, SLC5A12, TEC, DCDC1, OR10AD1, ZNF208, GRK7, OR5B12, RP11-483E23.2,
TENT5D, ATP13A4, S100A7A, LRP1B, FAM194C, TPH1, UNC79, OR1N1, BTBD16, OR4C50P, AC026348.1, CMYA5, LMOD2, GAGE12E, GABRG2, FSD1L, COL19A1, SORCS1, RBM46, SORCS3, BMS1P4, MUCL3, RP11-754I20.1, MARCHF10, CTB-134H23.2,
ZNF679, VWDE, PAK5, MTMR8, MDH1B, KCNH8, C2CD5, GRIA1, C1orf185, OR2L1P, OR5P3, WDR49, DNAH6, ULK4, HTR1E, SLC9C2, OR52N3P, MMP20, ABCA10, ANO2, LEKR1, PLPPR1, RP11-345J4.5, IMPG2, RP11-77P16.3,
CNTNAP5, POTEH, ZNF501, MYBPC1, RP3-401D24.1, RP11-848G14.2, PLCH1, PKHD1, GAGE2A, SLFN14, TRIM51, CARD18, PPP4R1L, SPINK5, RGPD4, OR52W1, TRAV13-1, GUSBP2, ADGRV1, RXFP2, OR8B2, IGKV2-26, KCNC2, IGKV5-2, OR1Q1,
NUP210L, DNM3, PRAMEF8, ABCA13, RNASE2, ITPRID1, PPP1R3A, GPRC6A, GDAP2, BCLAF1P2, PCDH15, ANKRD20A3P, EDDM3A, IGKV1OR2-118, ZNG1F, FBXL13, ATP8B4, KRTAP21-2, TREML3P, OVCH1, BMS1P9, GUCY1B2, HYDIN, USH2A, OR13C3,
KLHL1, ZNF962P, OR52N4, OR13C5, NBPF12, FOCAD, ZSCAN5C, NBEA, OR13C2, CADPS, IMPG1, LUZP4, RGS22, TG, LGALS13, HYDIN2, NBPF11, REXO1L6P, DCT, NXPE1, DGKK, RP11-400K9.2, CLEC12A, PMFBP1, ZNF658,
VIP, DNAH3, ADGRE4P, SUMO1P1, ABBA01000934.1, MS4A12, A2ML1, RP11-403I13.4, SPAG17, SLCO6A1, KCNIP4, RPL7P23, STPG2, CNTN6, RP11-656G20.1, PTPN20, HERC2P9, OR11H6, ELP1, RGPD5, OR8A1, ZNF610, SYCP2L, ZPBP, RP4-614C10.4,
OR52A4P, OR4F7P, RP11-655M14.4, ALDH7A1P1, LGALS17A, TRIM53CP, RSPH10B, RGPD1, CR848007.2, SI, C18orf63, RP11-667F9.1, SPATA31D3, ADGRG4, MROH9, ANKRD31, OR52B2, ANKFN1, KHDRBS2, IFITM8P, TACR3, ZNF658B, SULT1C3, ZNG1B, RP11-294C11.9,
ELAVL4, TNNI3K, SEMG1, SLC36A3, BMS1P11, SMG1P5, CARD17P, OR4F3, OR4F17, RP11-360D2.1, MMP27, PRSS3P2, OR13C9, SPATA31D4, UBE3AP2, RP11-481N16.1, REXO1L2P, KRABD5P1, REG1B, ANKRD18CP, NBPF14, OR6C2, MGAM2, PARGP1, NF1P1,
PLSCR5, BPIFC, OR52I2, DEFB108D, NPSR1, NBPF9, KCNU1, OR14C36, PSMA8, IGSF10, TAFA4, POTEB, RGPD8, SMG1P4, DNAH11, NBPF6, POTEG, AMBN, ADAM7, OR6C4, ATAD2B, RP11-294C11.1, GRXCR1, DEFB109B, SLC25A31,
MUC7, OR6K4P, LGALS16, BMS1P2, DEFB108A, LIPJ, OR6K3, HFM1, TPTE2, OR4X1, CPO, RP11-358N4.6, RP11-45D17.1, AC093642.5, RP11-294C11.8, MUC17, OR10K1, FRMD7, POTEB2, GSTA12P, CUBNP1, WDR64, TMIGD1, ATP13A5, MORC1
